20963824-Table2
Homo sapiens, Harmonizome dataset GeneSigDB Published Gene Signatures

Study: PMID:20963824
Link: http://genesigdb.org/genesigdb/signaturedetail.jsp?signatureId=20963824-Table2
Set type: PubMedID
Association: gene-PubMedID associations by PubMedID of publication reporting gene signature
Measurement: association by data aggregation

Genes (24):
- ALDH1A3 (aldehyde dehydrogenase 1 family member A3)
- CALML4 (calmodulin like 4)
- CNMD (chondromodulin)
- EMX2 (empty spiracles homeobox 2)
- ESPN (espin)
- FLRT3 (fibronectin leucine rich transmembrane protein 3)
- GABRE (gamma-aminobutyric acid type A receptor subunit epsilon)
- GBX2 (gastrulation brain homeobox 2)
- HHIP (hedgehog interacting protein)
- KLHL14 (kelch like family member 14)
- LRRC8E (leucine rich repeat containing 8 VRAC subunit E)
- MATN1 (matrilin 1)
- OTX1 (orthodenticle homeobox 1)
- OTX2 (orthodenticle homeobox 2)
- PADI3 (peptidyl arginine deiminase 3)
- PCDH15 (protocadherin related 15)
- PRR15 (proline rich 15)
- RAB20 (RAB20, member RAS oncogene family)
- RGS13 (regulator of G protein signaling 13)
- RORB (RAR related orphan receptor B)
- SLC27A2 (solute carrier family 27 member 2)
- TC2N (tandem C2 domains, nuclear)
- ZDHHC23 (zDHHC palmitoyltransferase 23)
- ZNF385B (zinc finger protein 385B)
